Set: DBT
Species: Homo sapiens
Database: Harmonizome dataset NURSA Protein-Protein Interactions
Description: dihydrolipoamide branched chain transacylase E2. The branched-chain alpha-keto acid dehydrogenase complex (BCKD) is an inner-mitochondrial enzyme complex involved in the breakdown of the branched-chain amino acids isoleucine, leucine, and valine. The BCKD complex is thought to be composed of a core of 24 transacylase (E2) subunits, and associated decarboxylase (E1), dehydrogenase (E3), and regulatory subunits. This gene encodes the transacylase (E2) subunit. Mutations in this gene result in maple syrup urine disease, type 2. Alternatively spliced transcript variants have been described, but their biological validity has not been determined. [provided by RefSeq, Jul 2008] (NCBI Entrez Gene Database, 1629)
Link: http://www.ncbi.nlm.nih.gov/gene/1629
Set type: interacting protein
Association: protein-protein associations by co-occurrence of proteins in complexes recovered using IP-MS
Measurement: protein complex by immuno-precipitation followed by mass spectrometry

Genes (2):
- DLD (dihydrolipoamide dehydrogenase)
- OGDH (oxoglutarate dehydrogenase)
